Organism: Homo sapiens
Source: Enrichr library Human Phenotype Ontology
Set type: genes associated with a phenotype
Resource: http://www.human-phenotype-ontology.org/

Genes (22):
- ACADVL (acyl-CoA dehydrogenase very long chain)
- BCS1L (BCS1 ubiquinol-cytochrome c reductase complex chaperone)
- COX10 (cytochrome c oxidase assembly factor heme A:farnesyltransferase COX10)
- COX15 (cytochrome c oxidase assembly factor COX15)
- DGUOK (deoxyguanosine kinase)
- ETFA (electron transfer flavoprotein subunit alpha)
- ETFB (electron transfer flavoprotein subunit beta)
- ETFDH (electron transfer flavoprotein dehydrogenase)
- FOXRED1 (FAD dependent oxidoreductase domain containing 1)
- HADH (hydroxyacyl-CoA dehydrogenase)
- NDUFA10 (NADH:ubiquinone oxidoreductase subunit A10)
- NDUFA12 (NADH:ubiquinone oxidoreductase subunit A12)
- NDUFA2 (NADH:ubiquinone oxidoreductase subunit A2)
- NDUFA9 (NADH:ubiquinone oxidoreductase subunit A9)
- NDUFAF2 (NADH:ubiquinone oxidoreductase complex assembly factor 2)
- NDUFAF6 (NADH:ubiquinone oxidoreductase complex assembly factor 6)
- NDUFS3 (NADH:ubiquinone oxidoreductase core subunit S3)
- NDUFS4 (NADH:ubiquinone oxidoreductase subunit S4)
- NDUFS7 (NADH:ubiquinone oxidoreductase core subunit S7)
- NDUFS8 (NADH:ubiquinone oxidoreductase core subunit S8)
- SDHA (succinate dehydrogenase complex flavoprotein subunit A)
- SURF1 (SURF1 cytochrome c oxidase assembly factor)

Gene set: Hepatic necrosis (HP:0002605)
